Organism: Bos taurus
Source: Gene Ontology annotations
Aspect: biological process
Evidence codes: ISS sequence or structural similarity

Genes annotated directly (1):
- NFIB (nuclear factor I B): involved in, ISS

GO term: anterior commissure morphogenesis
Generation of a long process of a CNS neuron, that carries efferent (outgoing) action potentials from the cell body in one half of the cerebral cortex towards target cells in the contralateral half. This axonal process is a member of those that make up the anterior commissure, a small midline fiber tract that lies at the anterior end of the corpus callosum.
Identifier: GO:0021960
Parent terms: is a central nervous system projection neuron axonogenesis; part of telencephalon development
